# Lymphoblastoid BTO:0000773 HM33.

Organism: Homo sapiens
Source: Enrichr library ProteomicsDB 2020
Set type: proteins with high abundance in a cell line or tissue by mass spectrometry
Resource: https://www.proteomicsdb.org/

Genes (523):
RWDD2B, FOXK2, GSPT1, SCAF1, GIT2, XPO7, SUPT4H1, ETV6, SF3A2, SEC63, GPRIN1, ZC3H7A, LANCL2, NELFE, ATG9A, FBXO6, HMGCL, ACOX3, RBM34, LIPE, NUMBL, FCHSD2, INTS6, GALNT1, FCRLA,
ELOA, UGGT1, MB21D2, ORC5, WDR43, PLRG1, WDR41, METTL2B, STIM2, TOP2B, SLC12A6, SLBP, SPAG1, MAP2K2, NUP188, NSMCE4A, EED, LATS1, SREBF2, NLE1, RUNX3, DNAJB11, DTX3L, CHAC2, GTF2F2,
UBE2J1, YRDC, ARPC5L, KDM4C, CD58, GYS1, CBFA2T2, XRCC1, SPAST, TMED3, CABIN1, MAGED1, APOBEC3F, LUC7L3, TSNAX, NUP107, SMG1, ZC3H12D, INTS8, MTFR1, HSD17B7, AIP, BCAR3, ADAT1, ANAPC4,
RXRA, CBL, ASL, GSK3A, RAD51C, STEEP1, THAP11, CCDC137, STK38L, SMARCB1, SBNO1, GTF2F1, CNNM3, STARD13, CEP44, AVL9, SLC16A10, LRSAM1, TUBGCP4, LZTFL1, CPT2, BRAF, PARP10, CENPM, POLA2,
GTF2IRD1, CEND1, SCYL3, ACBD6, SMARCAL1, C6orf47, RANBP3, PARL, ATG3, PHF12, FXR2, AK6, RLIG1, APOBEC3G, MGMT, CASP4, S1PR4, KATNA1, RAPGEF6, NCK1, PLEKHM1, ZNFX1, RBM26, GTPBP10, MGLL,
SLC35E1, POGZ, KRAS, ARHGAP9, NDEL1, GSPT2, MEFV, CCNT1, CYB5R4, SAP30, FRMD8, TXLNA, NFYA, GTF2E2, MED6, PHF10, METTL15, GBP4, PAF1, PIK3R1, POU2F2, YTHDC2, FMR1, ATG13, CALCOCO2,
POLI, YEATS4, STAG1, PARG, CAMKMT, TRUB1, AKAP11, STXBP3, TBC1D13, CWC22, SIT1, NR3C1, PPP1R12B, TTC21B, MKRN2, ITGB7, EAPP, SUMF2, TATDN1, NUDT15, ISCA1, CARD11, WDR48, CASZ1, DNAAF2,
RAB18, DDA1, DNAJC2, CDK2, UBA7, TK1, RFC1, MAP4K2, AAMP, SENP6, SP3, TNRC6C, SLC9A7, ACTR8, GINS1, MEN1, FNDC3A, KIF18A, TBX3, PI4KB, PARN, OS9, ARID3A, TRERF1, NBR1,
MPHOSPH10, MRPS14, URB1, NOPCHAP1, CRACR2A, UNC119, TARBP2, CHD1L, DCP1B, ZWINT, STAMBPL1, TNFSF14, TDP2, KDM6A, ANKHD1, GGA2, TMEM131L, CYLD, GALNT2, DENND2D, SLC27A1, HEATR3, GSDMD, TPCN1, TAX1BP1,
VAV2, IRF5, BAP18, MTMR3, HLA-DRB5, BTK, SLC35B1, SLC19A1, SMAP2, ZNHIT3, ADPRS, SURF6, RAD17, RANBP10, ANAPC7, RNF41, RBM33, MFN1, XPO6, ACSM3, AQR, RIOK3, LAT2, NCOR2, EPC1,
PRKD2, C8orf33, MAGT1, ZBTB2, GABPB1, BCOR, MMAB, NUDCD3, TUBG1, USP40, MED8, VMA22, ATP11C, BCKDHA, MANSC1, MT-CO3, AGAP3, ST7, NCSTN, PUM2, HSPA14, KEAP1, TTC3, DPH1, MARK2,
COMMD3, WDR7, TBC1D24, STX12, PCM1, REPS1, PGGT1B, PLXNA2, MITD1, CNOT7, RBM27, SIRT2, EMC4, PRKACA, MRPL35, IGHV3-20, ZFC3H1, LARP6, APOBEC3B, GIT1, COL6A6, ZCCHC8, MIEF1, TCERG1, NOA1,
USP13, CLASRP, CRYZL1, HCFC1, DNAJC21, CASP9, MYOC, JMY, CD300A, IRF2BP2, TMEM68, JUND, KMO, ZFAND1, DIS3L, SNUPN, NOC3L, KIF3A, MX2, TCF20, ARHGAP39, DNAJC17, TNRC18, TSFM, MED18,
ZCCHC9, SELENOK, RAB5B, TNFRSF8, MON2, FCER1G, TOR3A, NSD1, KRIT1, SLC1A1, SLAIN1, CCDC88B, REST, MRPL45, COMMD2, NFKBIB, NBAS, ACAD10, M6PR, FBXO11, SLC1A3, HCCS, NFKB1, IPO8, WDR4,
CSPP1, LMTK2, RAB3GAP2, TRPV2, MRPL2, MLLT1, NDUFS8, LIMD1, UTP11, NFX1, RANBP9, SLIT3, COMMD4, MRPL39, FAM114A2, SPTY2D1, RAB3GAP1, YKT6, APH1A, TBCE, EIF3C, NOAZFP, SOAT1, WDR82, FOXRED1,
JTB, INTS1, DNAJC1, CDT1, MT-ND3, PCF11, NSDHL, PPP6R2, CCNK, AP1G2, MIOS, GNB3, GTF2B, CDK5RAP1, ECSIT, MFAP1, GTF3C6, MRS2, TBC1D2B, BARD1, EIF2B5, TCEAL4, ARID4B, TMEM143, ELAC2,
NUDT16, TNFAIP8, DPAGT1, PPP4R3B, ATF3, SEC23B, PPIL4, BECN1, ZNF132, BLOC1S1, SLX9, DNAJC30, CEP97, PFN3, RTF1, TBC1D10A, NUP160, MRPL55, SEH1L, SGPP1, ATP2B1, MRPS27, IGHM, ANKLE2, EVI5,
NCOA7, ITGB8, TRABD, PHF14, PRCC, SLC39A11, PUS3, PSMB9, RPUSD4, BRCA1, CCNY, ZNF281, AKT2, WNK1, DENND1A, MAP3K4, FANCI, FARS2, MBD3, CCDC61, MIPEP, PPHLN1, GDE1, PHF21A, RALGAPA1,
ATF7, GPAT4, RGL2, GPAA1, WDR46, MARK3, USP25, GRK2, SLC43A2, NOL8, TMED4, TMEM209, THOC2, KIF21A, PARP14, TNFSF11, UBR7, THNSL1, THUMPD3, MON1B, POLR3F, CTDP1, FAAP100, NOL7, REPIN1,
MALSU1, MMAA, SIK2, ILKAP, CTDSPL2, NSRP1, MRPL34, MTHFD1L, RASSF5, RGS14, MED25, CDCA7, PIKFYVE, PRKRA, NCBP1, ARAF, MAPKAPK2, MSH3, MRPS11, NUP133, GTF3C3, CLIC6, SNX14, VEZT, GTF3A,
EDC3, TSLIG3B, ELK1, NDE1, XPO4, RCSD1, LYST, ARL1, RACGAP1, RPAP1, ASCC3, ADGRE5, RAB38, RPS4Y1, SLC1A4, PIK3R6, MED20, AHDC1, ATL2, RAD18, SETDB1, RNF114, PWWP2A
